Organism: Danio rerio
Source: Alliance of Genome Resources disease annotations
Evidence codes: IEA electronic annotation

Associated genes (2):
- kat2b (lysine acetyltransferase 2B): implicated via orthology, IEA based on Gcn5 (Dme)
- kat2a (lysine acetyltransferase 2A): implicated via orthology, IEA based on Gcn5 (Dme)

Further genes annotated to more specific terms (38):
- anxa5a (annexin A5a)
- anxa5b (annexin A5b)
- arhgdia (Rho GDP dissociation inhibitor alpha)
- avil (advillin)
- ccl38.6 (chemokine (C-C motif) ligand 38, duplicate 6)
- coq8aa (coenzyme Q8A, genome duplicate a)
- coq8ab (coenzyme Q8A, genome duplicate b)
- coq8b (coenzyme Q8B)
- daam2 (dishevelled associated activator of morphogenesis 2)
- dgke (diacylglycerol kinase, epsilon)
- emp2 (epithelial membrane protein 2)
- kank2 (KN motif and ankyrin repeat domains 2)
- kirrel1a (kirre like nephrin family adhesion molecule 1a)
- kirrel1b (kirre like nephrin family adhesion molecule 1b)
- lama5 (laminin subunit alpha 5)
- lamb2 (laminin subunit beta 2)
- magi2a (membrane associated guanylate kinase, WW and PDZ domain containing 2a)
- magi2b (membrane associated guanylate kinase, WW and PDZ domain containing 2b)
- nos1apa (nitric oxide synthase 1 (neuronal) adaptor protein a)
- nos1apb (nitric oxide synthase 1 (neuronal) adaptor protein b)
- nphs1 (NPHS1 adhesion molecule, nephrin)
- nphs2 (NPHS2 stomatin family member, podocin)
- nr3c1 (nuclear receptor subfamily 3, group C, member 1 (glucocorticoid receptor))
- nup107 (nucleoporin 107)
- nup133 (nucleoporin 133)
- nup160 (nucleoporin 160)
- nup205 (nucleoporin 205)
- nup85 (nucleoporin 85)
- nup93 (nucleoporin 93)
- pla2g7 (phospholipase A2, group VII (platelet-activating factor acetylhydrolase, plasma))
- plce1 (phospholipase C, epsilon 1)
- ptpro (protein tyrosine phosphatase receptor type O)
- sgpl1 (sphingosine-1-phosphate lyase 1)
- tbc1d8b (TBC1 domain family member 8B)
- trpc6a (transient receptor potential cation channel, subfamily C, member 6a)
- trpc6b (transient receptor potential cation channel, subfamily C, member 6b)
- wt1a (WT1 transcription factor a)
- wt1b (WT1 transcription factor b)

Disease: familial nephrotic syndrome
A nephrotic syndrome that has material basis in genetic mutations.
Identifier: DOID:2590
Synonyms: CNF; congenital nephrosis; congenital nephrotic syndrome; genetic nephrotic syndrome; hereditary nephrotic syndrome; hereditary nephrotic syndromes
Parent terms: is a monogenic disease; is a nephrotic syndrome
Child terms with annotated genes: nephrotic syndrome type 26 (1); nephrotic syndrome type 24 (1); nephrotic syndrome type 20 (1); RENI syndrome (1); nephrotic syndrome type 15 (2); nephrotic syndrome type 16 (1); nephrotic syndrome type 2 (8); nephrotic syndrome type 13 (1); nephrotic syndrome type 3 (1); nephrotic syndrome type 4 (2); nephrotic syndrome type 6 (1); nephrotic syndrome type 11 (1); nephrotic syndrome type 10 (1); nephrotic syndrome type 12 (1); nephrotic syndrome type 7 (1); nephrotic syndrome type 8 (1); nephrotic syndrome type 1 (2); nephrotic syndrome type 9 (3); nephrotic syndrome type 17 (1); nephrotic syndrome type 18 (1); nephrotic syndrome type 19 (1); nephrotic syndrome type 23 (2); nephrotic syndrome type 21 (1); nephrotic syndrome type 22 (2); Congenital Nephrotic Syndrome with or without Ocular Abnormalities (1)
